MHC class Ib receptor activity
Canis lupus familiaris, Gene Ontology annotations

Combining with an MHC class Ib protein complex and transmitting the signal from one side of the membrane to the other to initiate a change in cell activity. Class Ib here refers to non-classical class I molecules, such as those of the CD1 or HLA-E gene families.

Identifier: GO:0032394
Parent terms: is a transmembrane signaling receptor activity; is a immune receptor activity
Child terms with annotated genes: inhibitory MHC class Ib receptor activity (1)
Aspect: molecular function
Evidence codes: IEA electronic annotation

Genes annotated directly (1):
- KLRK1 (killer cell lectin like receptor K1): enables, IEA

Further genes annotated to more specific terms (1):
KLRD1
